Gene set: NB5
Species: Homo sapiens
Database: Harmonizome dataset COSMIC Cell Line Gene CNV Profiles
Description: Human neuroblastoma tumor cell line. (BRENDA Tissue and Enzyme Source Ontology, BTO_0005072)
Set type: cell line
Association: gene-cell line associations by copy number variation of gene across cell lines
Measurement: copy number variation by microarray

High copy number (7):
- MIR3125 (microRNA 3125)
- TRIB2 (tribbles pseudokinase 2)
- NBAS (NBAS subunit of NRZ tethering complex)
- DDX1 (DEAD-box helicase 1)
- MYCN (MYCN proto-oncogene, bHLH transcription factor)
- MYCNOS (MYCN opposite strand)
- SNORA40 (small nucleolar RNA, H/ACA box 40)

Low copy number (6):
TUSC7, OR6Y1, LSAMP, OR52N5, OR52N1, BTNL3
